Mucoepidermoid carcinoma
Homo sapiens, Enrichr library Rare Diseases AutoRIF ARCHS4 Predictions

Set type: genes associated with a disease
Resource: https://amp.pharm.mssm.edu/geneshot/

Genes (200):
ABCC1, ABL1, ACIN1, ACTN4, ADAR, AKT1, ANAPC2, ANKRD52, ANXA11, AP3D1, APH1A, ARHGEF11, ARHGEF2, ATP13A3, ATXN2L, ATXN7L3, B4GALT5, BCL3, BCL9L, BLTP2, CALR, CAPN1, CAPNS1, CARM1, CCAR2,
CCDC71, CHMP4B, CHPF2, CIC, CLCN7, CMTR1, CNOT1, CNOT12, CNOT3, CPSF7, CYFIP1, DCAF15, DHX37, DHX38, DNM2, DOT1L, EHD1, EIF3B, EIF4G1, ELF4, ERF, FAM120A, FBRS, FBXL19, FLII,
FLNA, FOSL2, FURIN, GAK, GANAB, GATAD2A, GCN1, GRAMD1A, GRN, HCFC1, HDGF, HDLBP, HIRA, HNRNPL, HNRNPUL1, HTT, HUWE1, IER3, IGF2R, INCENP, INF2, INPPL1, INTS1, ISY1-RAB43, ITPR3,
KDM2A, KDM5C, KHNYN, KHSRP, KLF16, LAMP1, LASP1, LMNB2, LRP10, LRRC59, MAFG, MAN2B1, MAPKAPK2, MGAT1, MGAT4B, MINK1, MLEC, MMP14, MOGS, MYH9, MYO1E, MYO9B, NACC1, NCOR2, NDST1,
NFKB1, NFKB2, NIBAN2, NOP9, NUCB1, OGFR, PACSIN2, PBX2, PCNX3, PES1, PFKFB3, PHRF1, PIEZO1, PIM3, PKD1P1, PLCB3, PLEKHM2, PLXNB2, PNPLA6, POLR2A, POM121, PPARD, PPP6R1, PRKCSH, PRPF8,
PRR12, PRRC2A, PSMD3, PTBP1, PTPN1, RAB35, RAB5C, RAPGEF1, RAVER1, RCC2, RELB, REXO1, RPTOR, RRBP1, SART1, SBF1, SBNO2, SCAF1, SDF4, SEC16A, SEC61A1, SENP3, SEPTIN9, SF1, SHC1,
SLC39A7, SLC4A2, SMG5, SNX33, SNX9, SRCAP, SRRM2, STAT6, STK24, STRN4, SUPT6H, SYMPK, SZRD1, TAF15, TAOK2, TBC1D2B, TCF20, TFE3, TGOLN2, TICAM1, TJP2, TLN1, TM9SF3, TMBIM1, TMEM127,
TMEM259, TMEM63B, TNIP1, TPM4, TRAF7, TRAPPC10, TRIM25, TRIM28, TRIP10, TRIP12, TRRAP, TTYH3, U2AF2, UBE2Z, UBP1, UBR4, UBTF, UPF1, WDR1, WDR81, XAB2, ZC3H12A, ZC3H7B, ZDHHC5, ZNF592
